GO term: positive regulation of defense response
Species: Caenorhabditis elegans
Database: Gene Ontology annotations
Description: Any process that activates or increases the frequency, rate or extent of a defense response.
Identifier: GO:0031349
Synonyms: up regulation of defense response; up-regulation of defense response; upregulation of defense response
Parent terms: is a regulation of defense response; is a positive regulation of response to stimulus
Regulates: positively regulates defense response
Child terms with annotated genes: positive regulation of antimicrobial humoral response (3); positive regulation of innate immune response (4); positive regulation of defense response to bacterium (3); positive regulation of xenophagy (1)
Aspect: biological process
Evidence codes: IEA electronic annotation

Genes annotated directly (1):
- daf-16 (Forkhead box protein O): involved in, IEA

Further genes annotated to more specific terms (10):
- tomm-70 (Mitochondrial import receptor subunit tomm-70)
- sta-2 (Signal transducer and activator of transcription b)
- tpa-1 (Protein kinase C-like 1)
- pmk-1 (Mitogen-activated protein kinase pmk-1)
- vhp-1 (Tyrosine-protein phosphatase vhp-1;protein-tyrosine-phosphatase)
- snf-12 (Sodium-dependent transporter snf-12)
- atf-7 (Transcription factor atf-7)
- akir-1 (Akirin)
- Y17G9B.5 (Evolutionarily conserved signaling intermediate in Toll pathway, mitochondrial)
- hlh-30 (Helix-loop-helix protein 30)
